ZNF557
Homo sapiens, Harmonizome dataset Pathway Commons Protein-Protein Interactions

zinc finger protein 557.  (NCBI Entrez Gene Database, 79230)

Link: http://www.ncbi.nlm.nih.gov/gene/79230
Set type: interacting protein
Association: protein-protein associations from low-throughput or high-throughput protein-protein interaction data
Measurement: association by data aggregation

Genes (9):
CEP70 NSD3 UBC SUV39H2 SUV39H1 SMAD9 SMYD3 HNF4A PRMT6
